Organism: Homo sapiens
Source: Harmonizome dataset GeneSigDB Published Gene Signatures
Set type: PubMedID
Association: gene-PubMedID associations by PubMedID of publication reporting gene signature
Measurement: association by data aggregation

Genes (62):
FERRY3, MIR939, TFAM, LAMP1, TLE6, NFE2L1, CDK10, CNPY3, VPS37C, MAP7, TYK2, TCIRG1, ATG4B, ALDH3A2, IL1R2, CPA3, NF2, SUPT5H, RHOT2, PSD4, GCG, ALG13, GALNT4, AKAP17A, CLIC2,
AMD1, SNX4, RNGTT, RAB27A, FAS, NSMF, IRAG2, BCRP6, PRKAG1, PRKACB, SPTAN1, ITM2A, MAPRE2, N4BP2L2, STK25, CEP70, ATP5F1C, CREBL2, GNB1L, CHGA, LRRC31, CLINT1, JUN, PPP1R15A, HSPA1A,
FAAP100, PTGER2, GGT1, SPG7, CSNK1G2, INTS1, IGF1, ADAM28, TBC1D2B, NDNF, ZFP36L1, AMPD1

Set: 16091735-Table1
Study: PMID:16091735
Link: http://genesigdb.org/genesigdb/signaturedetail.jsp?signatureId=16091735-Table1
